Relations of Homo sapiens SSBP3 in curated interaction databases, through Pathway Commons

SSBP3 interacts with ANKEF1 (IntAct/BioGRID) [PMID 20211142]; APP (BioGRID) [PMID 21832049]; ARIH1 (BioGRID) [PMID 27565346]; ARNT2 (IntAct/BioGRID) [PMID 24722188]; BANF1 (IntAct/BioGRID) [PMID 30833792]; BCL11B (DIP) [PMID 19497860]; BCL9 (BioGRID) [PMID 24981860]; BCL9L (BioGRID) [PMID 24981860]; BLK (IntAct/BioGRID) [PMID 32296183]; CBFA2T3 (DIP/BioGRID) [PMID 19497860, 26593974]; CHD3 (DIP) [PMID 19497860]; CHD4 (DIP) [PMID 19497860]; CLK1 (BioGRID) [PMID 26167880]; CUX1 (IntAct/BioGRID) [PMID 30833792]; DDX39A (BioGRID) [PMID 32393512]; DIS3 (IntAct/BioGRID) [PMID 26186194, 28514442, 33961781]; DTNB (IntAct/BioGRID) [PMID 32296183]; EPAS1 (BioGRID) [PMID 23275444]; ESR1 (IntAct/BioGRID) [PMID 31527615]; EWSR1 (IntAct/BioGRID) [PMID 25416956]; FEV (IntAct/BioGRID) [PMID 35140242]; GATA2 (IntAct/BioGRID) [PMID 35140242]; HCLS1 (IntAct/BioGRID) [PMID 20211142]; HDAC1 (DIP) [PMID 19497860]; HDAC2 (DIP) [PMID 19497860].
SSBP3 interacts with HNRNPH1 (BioGRID) [PMID 26760575]; HNRNPL (BioGRID) [PMID 28611215]; IDI2 (IntAct/BioGRID) [PMID 26186194, 28514442, 33961781]; IL36RN (IntAct/BioGRID) [PMID 25416956, 32296183]; IRF2BP2 (BioGRID) [PMID 26593974]; IRF4 (IntAct/BioGRID) [PMID 35140242]; ISL1 (IntAct/BioGRID) [PMID 24981860, 26186194, 28514442, 33961781]; ISL2 (IntAct/BioGRID) [PMID 24981860, 26186194, 28514442, 30833792, 33961781]; KDM1A (DIP) [PMID 19497860]; LDB1 (IntAct/DIP/BioGRID/HPRD) [PMID 12381786, 19497860, 24981860, 25416956, 26186194, 26495868 and 4 more]; LDB2 (IntAct/DIP/BioGRID) [PMID 18330356, 20211142]; LEMD2 (IntAct/BioGRID) [PMID 30833792]; LHX1 (IntAct/BioGRID) [PMID 26186194, 28514442, 33961781, 35140242]; LHX2 (IntAct/BioGRID) [PMID 30833792, 33961781, 35140242]; LHX3 (IntAct/BioGRID) [PMID 33961781, 35140242]; LHX4 (IntAct/BioGRID) [PMID 24981860, 30833792, 33961781, 35140242]; LHX6 (IntAct/BioGRID) [PMID 26186194, 28514442, 33961781, 35140242]; LHX8 (IntAct/BioGRID) [PMID 35140242]; LHX9 (IntAct/BioGRID) [PMID 26186194, 28514442, 33961781]; LMO1 (IntAct/BioGRID) [PMID 30833792, 33961781]; LMO2 (IntAct/BioGRID) [PMID 28514442, 33961781]; LMO3 (BioGRID) [PMID 33961781]; LMO4 (IntAct/BioGRID) [PMID 24981860, 26186194, 28514442, 30833792, 33961781]; LMX1B (IntAct/BioGRID) [PMID 20211142, 26186194, 28514442, 30833792, 33961781]; LYL1 (DIP) [PMID 19497860].
SSBP3 interacts with MDC1 (BioGRID) [PMID 26344197]; MFAP4 (BioGRID) [PMID 33961781]; NANOG (BioGRID) [PMID 26687479]; NFIA (IntAct/BioGRID) [PMID 35140242]; NFIB (IntAct/BioGRID) [PMID 35140242]; NUDCD1 (IntAct) [PMID 29021621]; NXT2 (IntAct/BioGRID) [PMID 25416956, 32296183]; ORC6 (BioGRID) [PMID 24981860]; PAX7 (IntAct/BioGRID) [PMID 35140242]; PAX8 (IntAct/BioGRID) [PMID 35140242]; PCGF1 (BioGRID) [PMID 26687479]; PICK1 (BioGRID) [PMID 33961781]; PIN1 (IntAct/BioGRID) [PMID 25416956, 32296183]; PYGO1 (IntAct/BioGRID) [PMID 24981860]; RB1 (DIP) [PMID 19497860]; RCOR1 (DIP) [PMID 19497860]; RFC1 (IntAct/BioGRID) [PMID 20211142]; RTRAF (IntAct) [PMID 24608264]; RUNX1 (DIP) [PMID 19497860]; S100A6 (IntAct/BioGRID) [PMID 30833792]; SIRT3 (BioGRID) [PMID 33961781]; SIVA1 (BioGRID) [PMID 30363057]; SOX15 (IntAct/BioGRID) [PMID 35140242]; SOX2 (IntAct/BioGRID) [PMID 35140242]; SOX6 (IntAct/BioGRID) [PMID 35140242].
SSBP3 interacts with SP7 (IntAct/BioGRID) [PMID 35140242]; SS18L1 (IntAct/BioGRID) [PMID 32296183]; SSBP1 (IntAct/BioGRID) [PMID 30833792]; SSBP2 (IntAct/DIP/BioGRID) [PMID 19497860, 24981860, 26186194, 28514442, 30833792, 33961781]; SSBP4 (IntAct/BioGRID) [PMID 24981860, 26186194, 28514442, 30833792, 33961781]; SUPT5H (IntAct/BioGRID) [PMID 20211142]; TAL1 (IntAct/DIP/BioGRID) [PMID 16407974, 19497860, 35140242]; TBC1D23 (IntAct/BioGRID) [PMID 25416956]; TBR1 (IntAct/BioGRID) [PMID 35140242]; TBXT (IntAct/BioGRID) [PMID 35140242]; TCF12 (DIP) [PMID 19497860]; TCF3 (DIP) [PMID 19497860]; TEAD1 (IntAct/BioGRID) [PMID 35140242]; TLX1 (IntAct/BioGRID) [PMID 35140242]; TLX3 (IntAct/BioGRID) [PMID 35140242]; TMPO (IntAct/BioGRID) [PMID 30833792]; TNIP2 (BioGRID) [PMID 27609421]; TRIM28 (BioGRID) [PMID 29955894]; TRIM33 (IntAct/BioGRID) [PMID 20603019]; ULK2 (IntAct) [PMID 20562859]; XRCC1 (IntAct/BioGRID) [PMID 30833792]; XRN2 (IntAct/BioGRID) [PMID 30833792]; YES1 (IntAct/BioGRID) [PMID 25416956, 32296183]; ZNF226 (IntAct/BioGRID) [PMID 20211142].